# Adult Cerebral Astrocytoma

Organism: Homo sapiens
Source: Rat Genome Database disease ontology annotations
Evidence codes: IAGP association of genotype and phenotype

Genes annotated directly (1):
- MMP1 (matrix metallopeptidase 1): susceptibility, IAGP PMID:17502998

Identifier: DOID:9005384
Parent terms: is a malignant astrocytoma; is a cerebellar astrocytoma
